GO term: calcium-dependent protein serine/threonine phosphatase regulator activity
Species: Danio rerio
Database: Gene Ontology annotations
Description: Binds to and modulates of the activity of the enzyme calcium-dependent protein serine/threonine phosphatase.
Identifier: GO:0008597
Parent terms: is a protein phosphatase regulator activity
Aspect: molecular function
Evidence codes: IBA biological aspect of ancestor

Genes annotated directly (2):
- ppp3r1a (protein phosphatase 3, regulatory subunit B, alpha a): enables, IBA
- rcan2 (regulator of calcineurin 2): enables, IBA
